Organism: Homo sapiens
Source: miEAA, miRPathDB Reactome mature

microRNAs (3):
- hsa-miR-138-5p
- hsa-miR-34a-5p
- hsa-miR-224-5p

microRNA set: Caspase-mediated cleavage of cytoskeletal proteins
